MENTAL RETARDATION, AUTOSOMAL DOMINANT 40
Homo sapiens, DisGeNET, curated associations

UMLS: C4225275
Class: Disease or Syndrome

Associated genes (9):
- CHAMP1 (chromosome alignment maintaining phosphoprotein 1): score 0.40; CTD; 0 papers
- BRCA1 (BRCA1 DNA repair associated): score 0.30; GENOMICS_ENGLAND; 1 papers
- POU3F3 (POU class 3 homeobox 3): score 0.30; GENOMICS_ENGLAND; 1 papers
- VAMP2 (vesicle associated membrane protein 2): score 0.30; GENOMICS_ENGLAND; 1 papers
- DHX34 (DExH-box helicase 34): score 0.30; GENOMICS_ENGLAND; 1 papers
- HNRNPR (heterogeneous nuclear ribonucleoprotein R): score 0.30; GENOMICS_ENGLAND; 1 papers
- DLL1 (delta like canonical Notch ligand 1): score 0.30; GENOMICS_ENGLAND; 1 papers
- KMT2E (lysine methyltransferase 2E (inactive)): score 0.30; GENOMICS_ENGLAND; 1 papers
- TAOK1 (TAO kinase 1): score 0.30; GENOMICS_ENGLAND; 1 papers
